# Natural killer cell, Endometrium

Organism: Homo sapiens
Source: CellMarker 2.0
Tissue: Endometrium
Condition: normal

Marker genes (2):
- GNLY (granulysin): experiment (PMID 31829938)
- NKG7 (natural killer cell granule protein 7): experiment (PMID 31829938)

Cell Ontology: CL:0000623
Papers: Single cell transcriptional signatures of the human placenta in term and preterm parturition. eLife 2019 (PMID 31829938)
